Organism: Homo sapiens
Source: ChEA3 tissue library, urinary
Content: genes co-expressed with the factor in samples of this tissue

Co-expressed genes (300):
OR1R1 SNAPC1 OR3A2 DRC10 SLCO4A1 UGCG EREG SLC43A3 OR3A1 ARB2BP MMD LAMP2 NPC1 MICB HEG1 ZBTB38 IL23A NFKBIZ PTGER2 HKDC1 OSMR ACSL4 OGFRL1 ABCA1 CLDN1
CAPN2 MCU SPANXN1 CLDN12 HCG4B SLN ITGA3 DUSP10 TDRD9 CHRDL1 HIVEP2 PDP1 EPHB1 RUNX2 SOAT1 STAM IGFN1 REEP3 PPP1R3B PLAUR FOXE1 HLA-K MEIOB KCNS1 CYRIA
LRP12 UBASH3B SMOX WWTR1 TM4SF18 IDS AMIGO2 STAG3 SYTL3 GLIS3 AMPD2 TEX19 ICAM1 CPD KITLG PTPRE OR1AC1P NEFH PVR ADRB2 ARFGAP3 ELK3 SYCP2 ISM1 FICD
CHST15 IRX4 ERO1A PAK2 HSPA5 LAMC1 DCAF12L1 SNX9 CDCP1 IL2RA PTPRH LIF BDNF PLCB4 SLC22A31 TGIF1 HLA-H RAD21L1 C10orf55 SMC1B GRAMD2B ITGAV PLAU L1CAM VNN2
BCL6 UNC13A TBX15 MAL2 RHOF SCARF1 ANGPTL2 ELMO2 UBE2H MEGF9 ADGRE1 A3GALT2 C14orf39 RPS6KA3 KCNH1 U47924.6 MPZL1 GPR143 SLC35G2 TNFRSF10A LAPTM4B AHCTF1 USB1 NLRP3P1 SERTAD2
SNX16 TBC1D20 TIMP1 ANXA7 FN1 TM4SF1 ZNF597 ETS1 CXCL2 ARL4C MT1A FAM3C EIF2AK3 DYRK3 INHBA RPL23AP81 LRIF1 AK5 ZNF267 KCTD14 KLHL5 UGDH LGALS8 CAB39 CD109
PTPN1 PCSK9 FGD6 UPP1 TM4SF19 SEL1L SERINC3 CTTNBP2NL TMEM178B ARHGAP40 IL24 ADGRG3 VCL CTSLP4 CSGALNACT2 MSN SLC71A2 NRP1 SLC16A6 KCNK3 PTPN12 SHC3 AKR1C7P TP53BP2 OR3A5P
NFIL3 KCNQ3 WFDC10B GALNT7 HMGA2 TMED7-TICAM2 TNFRSF8 IER3 ZNF438 MEDAG TNIK SIGLEC15 B4GALT5 RAB27A TNFSF9 CDC42SE2 LRRN4 CNST PPP3CC RP5-1061H20.3 AC090094.1 SEMA3A SEC24D FUT4 MFSD2A
DNMBP FAM3C2P GSDME SIGLEC14 PHLDA1 JAK1 CD177 ELL2 TNF PRRG1 TMEM39A ZDHHC7 TCAM1P AKR1B1 ITGB3 FUCA1 ATP13A3 BCHE RP11-618P13.1 BCAR3 RIPK2 NRG1 MYO1E GPR156 APLP2
IRAK3 BDKRB1 CTB-75G16.1 GEM ASAP1 UBC SASH1 IL1R1 PDPR EPAS1 ATP2B4 RP11-488L18.4 ZNF608 IGF2R XKR7 SIGLEC9 RP11-364B6.2 CLMP ITPR3 TFPI2 FZD6 KCNMA1 SH2B3 FAM91A1 TRIP10
ANGPTL4 ANXA5 TMF1 SDCBP SLCO3A1 CASK TWF1 LOXL4 RP11-83M16.1 DCAF12L2 TMED5 DCBLD2 CNTNAP1 KIAA0040 LGALS12 CCPG1 PRSS3 MICD NIPA2 SEC14L1 FBXO30 SERPINB8 TNFAIP1 FLVCR2 SH3BGRL3
AQP9 ITGB5 SQOR OR5BB1P RP11-147B8.1 ERVMER34-1 GPR68 PTBP3 FGF2 CSNK2A1 CYLD CLDND1 WFDC3 PTGS1 RP11-572F4.1 RP11-1148O4.1 ATL3 DNAJB11 ALG2 TPCN1 TDRD10 RASD2 HIVEP1 PSEN1 RASAL1

Transcription factor: HIF1A (hypoxia inducible factor 1 subunit alpha)
